# Cornelia de Lange syndrome

Organism: Homo sapiens
Source: Orphanet rare diseases and associated genes

A rare multiple congenital anomalies syndrome characterized by facial dysmorphism, hypertrichosis, mild to profound intellectual disability, intrauterine growth restriction (IUGR) and/or postnatal growth restriction, feeding difficulties, abnormalities of the hands and feet (ranging from severe reductional limb abnormalities, oligodactyly, to brachymetacarpia of the first metacarpus). Variable visceral malformations may be present.

Associated genes (7):
- BRD4 (bromodomain containing 4): disease-causing germline mutation(s), PMID:29379197
- HDAC8 (histone deacetylase 8): disease-causing germline mutation(s) (loss of function), PMID:22885700
- MAU2 (MAU2 sister chromatid cohesion factor): disease-causing germline mutation(s), PMID:32433956 PMID:37962004 PMID:41912533
- NIPBL (NIPBL cohesin loading factor): disease-causing germline mutation(s), PMID:20301283
- RAD21 (RAD21 cohesin complex component): disease-causing germline mutation(s), PMID:22633399
- SMC1A (structural maintenance of chromosomes 1A): disease-causing germline mutation(s), PMID:20301283
- SMC3 (structural maintenance of chromosomes 3): disease-causing germline mutation(s), PMID:20301283

Identifier: ORPHA:199
Parent terms: is a Syndromic diaphragmatic or abdominal wall malformation; is a Rare disorder with ptosis; is a Syndrome with limb reduction defects; is a Malformation syndrome with short stature; is a Pierre Robin syndrome associated with bone disease; is a Multiple congenital anomalies/dysmorphic syndrome-intellectual disability; is a Genetic multiple congenital anomalies/dysmorphic syndrome-intellectual disability; is a Genetic syndrome with limb reduction defects; is a Genetic malformation syndrome with short stature; is a Syndromic diaphragmatic or thoracic malformation
